Organism: Mus musculus
Source: UniBind robust binding sites (part 7 of 9)
Method: ChIP-seq peaks with a well-placed motif match, within 1000 bases of a transcription start site; from most of the collection's experiments

Genes with a site, most supported first, continued:
Lancl1, Cps1, Ikzf2, Igfbp5, Gm16582, Cryba2, Gm15178, Obsl1, Mir6352, Farsb, ENSMUSG00000100744, Ccl20, Slc16a14, A630001G21Rik, Gm19582, Gm5832, Ugt1a8, Gm15370, ENSMUSG00000100908, 1700067G17Rik, Crocc2, Mir3473f, Bcl2, ENSMUSG00000097648, Gm28882,
Gm38248, Gm38026, C4bp, ENSMUSG00000086706, Eif2d, Gm37368, Gm28441, Ptprv, Ptpn7, Kif21b, Gm15850, Inava, Gm37552, ENSMUSG00000104366, Gm4258, ENSMUSG00000103152, Gm37470, Glrx2, Gm38187, Pla2g4a, Gm37671, Nmnat2, Lamc2, Axdnd1, Tex50,
Tnfsf4, Gm22671, Gm7626, Gm6345, Sh2d1b1, Fcgr3, Arhgap30, Atp1a2, Gm37145, Slamf9, Ifi204, Or10aa1, Grem2, Exo1, Desi2, Gm38300, Gm37406, ENSMUSG00000054135, ENSMUSG00000103722, Gm38358, Gm55759, Vash2, Gm37074, Sertad4, Traf3ip3,
Mir205hg, Mir3962, Cd46, Gm21781, Syne1, Ulbp1, Gm30906, Stxbp5, Gm20655, Gm48546, H60b, Gm15271, Gm47693, Calhm5, Dse, Ostm1, Hace1, Dcbld1, Gm26741, Gopc, Gm20597, Gm47917, ENSMUSG00000055958, ENSMUSG00000091184, Tbata,
Mrln, Fam13c, 4930533K18Rik, Gm48024, Bicc1, Mcm3ap, Ybey, Col6a1, Gm48276, Col18a1, ENSMUSG00000112842, Syde1, Casp14, Gm47015, Mier2, Fstl3, 2310011J03Rik, Amh, Gng7, Matk, Zfp938, Glt8d2, Gm4799, Gm40723, Gm15990,
Gm48195, Sycp3, Gm24241, Gm16155, Gm47599, Gm47671, Gm33543, Lum, ENSMUSG00000079183, Gm48884, ENSMUSG00000112544, Otogl, Pawr, Nav3, ENSMUSG00000112430, Tph2, Lyz2, Gm9002, Kifc5c-ps, Hmga2, Wif1, Srgap1, Gm36208, Gm30539, Tspan31,
A730063M14Rik, ENSMUSG00000087163, Zbtb39, Rdh18-ps, Sdr9c7, Prim1, Gm52965, Ankrd52, Mir6914, Rpsa-ps2, Pik3ip1, Osbp2, Gm11032, Zpbp, ENSMUSG00000085091, Otx1, ENSMUSG00000085803, Gm12055, Dema1, Papolg, ENSMUSG00000084769, Rps27a, Clhc1, Gm8098, Rhbdf1,
Sh3pxd2b, Gm12111, ENSMUSG00000085090, ENSMUSG00000064577, Gm12148, Cyfip2, Or2y1c, Or2y1, Mir6919, Zfp354c, ENSMUSG00000049427, ENSMUSG00000085718, Slc22a21, Slc36a3os, 4930438A08Rik, Wnt9a, Or2b11, Drg2, Epn2, Gm12273, ENSMUSG00000085748, Zfp287, Fbxw10, Cdrt4, Cdrt4os2,
Hs3st3a1, ENSMUSG00000087058, Glp2r, Odf4, Kcnab3, Tmem95, Gps2, Phf23, Dvl2, Asgr1, Gm12311, Bcl6b, Bacc1, Med11, Tm4sf5, Pld2, ENSMUSG00000072768, Rpain, Nup88, Derl2, Mis12, Ankfy1, Emc6, Mir132, Mir212,
Ssh2, ENSMUSG00000055072, Evi2b, Gm24454, Gm11418, Slfn10, Tada2a, Mir5110, Mir21a, ENSMUSG00000098925, ENSMUSG00000105115, ENSMUSG00000085972, Supt4a, Mks1, Gm15893, Gm11494, Tom1l1, Mycbpap, ENSMUSG00000084856, Gm11537, Gpr179, Epop, Cacnb1, Zpbp2, Rapgefl1,
Krtap1-5, Krt17, Tubg2, Ezh1, Gm28156, ENSMUSG00000076227, ENSMUSG00000082478, Mir6929, Mpp2, Itga2b, 2410004I01Rik, ENSMUSG00000085733, ENSMUSG00000082706, Itgb3, Milr1, Gm11649, ENSMUSG00000086733, ENSMUSG00000085324, Gm11693, Sdk2, Btbd17, Ush1g, ENSMUSG00000085651, Unc13d, Sphkos,
Cygb, Mxra7, ENSMUSG00000093083, ENSMUSG00000085434, ENSMUSG00000104657, Efr3b, Adcy3, Fkbp1b, Matn3, Wdr35, Mycn, Kcnf1, Atp6v1c2, Gm48525, Gm49697, Gm49929, Gm49386, Gm47705, Colec11, Gm25408, Lamb1, Gm24922, Twist1, Gm18025, ENSMUSG00000089043,
9130015A21Rik, Gm48369, Prkd1, 1700031P21Rik, Ralgapa1, ENSMUSG00000046747, ENSMUSG00000092949, Gm24233, Dnaaf2, Six1, Six4, ENSMUSG00000066457, Sertad4b-ps, Rhoj, ENSMUSG00000046580, ENSMUSG00000088356, Plekhh1, Gm47767, Pcnx1, Pnma1, Pgf, Gm46369, Angel1, ENSMUSG00000088403, Eml5,
Gpr68, Fbln5, Serpina1a, ENSMUSG00000086432, Serpina1e, Serpina12, Gm47796, ENSMUSG00000112971, ENSMUSG00000097451, Gm48405, Ckb, ENSMUSG00000097476, Tex22, Crip1, Pfkp, Gm8725, Pou6f2, Vps41, Gm18131, H2ac15, H2bc15, ENSMUSG00000105580, Vmn1r207, C230035I16Rik, H2bc8,
H2ac8, ENSMUSG00000104771, H2bc6, ENSMUSG00000080741, H3c3, ENSMUSG00000106595, H2ac4, ENSMUSG00000106203, H3c1, Slc17a1, Gm11340, ENSMUSG00000085603, Dcdc2a, Gm11369, ENSMUSG00000087276, ENSMUSG00000113935, Gm54771, D930007J09Rik, Serpinb1c, Gm11382, Serpinb6b, Serpinb9d, Serpinb9e, Serpinb9f, Serpinb9g,
Gm6093, Gm47916, Rpp40, Gm48746, ENSMUSG00000114708, Mak, ENSMUSG00000114585, Rnf182, Gm33489, Gm47781, ENSMUSG00000113987, Fam8a1, LOC139441153, S1pr3, Sema4d, Ror2, Drd1, Thoc3, Mxd3, ENSMUSG00000097399, Gm40968, Gm48396, ENSMUSG00000080666, Platr25, Gm47584,
Gm10775, Rslcan18, Rsl1, Zfp455, Zfp456, Gm28041, Zfp729b, Gm5626, ENSMUSG00000077337, Gm15907, Zbed3, Gm41030, ENSMUSG00000092116, Bdp1, Smn1, Naip2, Ccdc125, Gm47849, Mir1904, Mir449c, Cdc20b, Fst, Gm17509, Hcn1, Gm47336,
Gm21738, Pofut4, Gm37590, Gm46443, Gm47907, ENSMUSG00000097002, Gm48004, Gm48006, ENSMUSG00000115311, Gm49309, Gm5460, Npy4r, ENSMUSG00000089901, Gm49101, ENSMUSG00000115275, ENSMUSG00000115702, Gm15221, ENSMUSG00000115410, 4930538L07Rik, 4930447J18Rik, Gm49303, Slc35f4, ENSMUSG00000115312, Ang2, Ear-ps5,
Gm49258, Sall2, ENSMUSG00000104658, Traj8, Traj7, Traj5, ENSMUSG00000064742, Psmb5, ENSMUSG00000040840, Efs, Gzme, Arl11, Nuggc, Clu, Pnma2, ENSMUSG00000114621, Tnfrsf10b, ENSMUSG00000089733, Serp2, Gm48968, Klf5, Klf12, ENSMUSG00000095037, 9330188P03Rik, Gm49033,
Gm49031, Prkaa1, ENSMUSG00000088749, Gm17044, ENSMUSG00000115151, ENSMUSG00000088803, Cdh9, Gm5468, Fbxl7, Cmbl, Sema5a, Snhg18, Stk3, Gm35019, ENSMUSG00000115009, Gm49254, Gm49439, Angpt1, 4930548G14Rik, Med30, ENSMUSG00000115477, Sntb1, ENSMUSG00000047807, Gm22488, Gm7691,
Gm48947, Sla, Gm17035, Ly6f, Gpihbp1, Rhpn1, Eppk1, Spatc1, Apol8, ENSMUSG00000097057, Cacng2, ENSMUSG00000092375, Ncf4, Csf2rb, Il2rb, Mfng, Dmc1, Gm16575, Syngr1, Gm31462, L3mbtl2, Cenpm, Nfam1, Rrp7a, Rtl6,
Arhgap8, Cerk, Tafa5, Gm49472, Ddn, ENSMUSG00000095635, Gm25897, ENSMUSG00000092014, 1110013H19Rik, Mir6961, Bin2, Acvrl1, AU021063, Krt80, Igfbp6, Hoxc5, Gm49482, Gpr84, Gm37322, Glis2, Septin12, AU021092, ENSMUSG00000096398, Alg1, Usp7,
Tvp23a, Ciita, Gm10343, Ppil2, 2610318N02Rik, Mir130b, Mir301b, Prodh, ENSMUSG00000088049, Ece2, 9230117E06Rik, Adipoq, Gm49516, AU015336, ENSMUSG00000116617, ENSMUSG00000116793, Gm536, Meltf, Gm49731, Pigz, Muc13, Parp14, Gm49653, Ildr1, Fbxo40,
Cfap91, Gm15713, Cip2a, Dzip3, Filip1l, Crybg3, Gm22769, Gm30726, Gm30790, Gm11146, ENSMUSG00000102562, Jam2, Map3k7cl, Gm33255, Tiam1, Mir6367, Smim11, Pigp, Gm49953, ENSMUSG00000076038, Dynlt1f, Fndc1, Cep43, 1700010I14Rik, 4930452A19Rik,
Gm37402, Tcte2, Gm49936, BC002059, Gm5092, Zfp820, Gm7072, Mmp25, Grep1, Flywch1, Mir5125, Prss32, ENSMUSG00000117488, Prss30, Prss22, Gm50026, Wdr24, Mir3082, Rhot2, Gm16278, Nhlrc4, Mir3083, Syngap1, Zbtb9, Gm50253,
Bltp3a, Scube3, Srpk1, Brpf3, Gm49864, Pxt1, Rps2-ps8, Myo1f, Ndufa7, Rps28, Daxx, BC051226, Zbtb22, Tapbp, Gm19412, Pfdn6, Wdr46, AA388235, Psmb8, Tap2, Gm20496, Notch4, Tnxb, Cfb, Ly6g6c,
Ly6g5c, Bag6, Prrc2a, Gm17705, Mir6973a, Atp6v1g2, Nfkbil1, Gtf2h4, ENSMUSG00000092368, Trim39, Zfp57, Ptchd4, Runx2, Gm16172, Crip3, Trerf1, Gm45330, Gm37173, Plcl2, Sult1c2, Pot1b, Zfp119a, Chaf1a, Tincr, Catsperd,
Adgre1, Gm49862, Gm36201, Epb41l3, Vit, ENSMUSG00000117431, Fbxo11, 1700116H05Rik, Gm50091, Gata6os, Mir1901, ENSMUSG00000097440, Zfp521, B4galt6, Mep1b, Gm16558, Gm5969, Mir6361, Gm50392, Sting1, Pfdn1, Gm10544, Gm26672, Pcdhga11, Arap3,
Gm49973, Slc12a2, Iigp1c, Cdx1, Ppargc1b, Afap1l1, Spink13, ENSMUSG00000114210, Gm22567, Pmaip1, Mapk4, Gm9925, ENSMUSG00000076229, ENSMUSG00000117754, ENSMUSG00000118294, St8sia5, A330094K24Rik, Adnp2, ENSMUSG00000117717, ENSMUSG00000117842, Gm30889, Gm50419, Gm50314, Socs6, ENSMUSG00000097233,
Tbc1d10c, Ppp1ca, Gm50251, Gm50230, Pold4, Mir6985, Mir6986, Pacs1, Cst6, ENSMUSG00000051133, Fosl1, Gm16538, Majin, Slc22a26, Tmem223, ENSMUSG00000114220, Mir6993, Lrrc10b, Ms4a6b, Gm50276, Mamdc2, Rps15a-ps2, Insl6, Gm26046, Ifit1bl1,
Mir107, ENSMUSG00000093373, A830019P07Rik, Gm32081, Ffar4, Cyp2c72-ps, Gm27042, ENSMUSG00000117728, Gm47938, 4933403J19Rik, Gm50337, Tlx1os, Trim8, Calhm2, ENSMUSG00000118369, Hspa12a, Gm50440, ENSMUSG00000053117, ENSMUSG00000086018, ENSMUSG00000081005, Gm38386, ENSMUSG00000062319, Gm13265, Cubn, Nebl,
Skida1, 4930447M23Rik, Spopl, Gm13415, Zmynd19, Slc34a3, Ndor1, Tmem203, Fut7, Ajm1, Mir126a, Mir126b, Pierce1, Gbgt1, Gm13401, Mir219a-2, ENSMUSG00000099041, Sh3glb2, Exosc2, Dnm1, Gm23369, Niban2, Gm13523, Mvb12b, ENSMUSG00000083233,
Gapvd1, Phf19, Lhx6, ENSMUSG00000085141, Or1j9-ps1, Gm13474, ENSMUSG00000098320, Kif5c, Rprm, Baz2b, ENSMUSG00000086603, Pla2r1, Sp5, Gm13746, 8430437L04Rik, Gm11084, Lnpk, ENSMUSG00000087205, Ift70a1, Calcrl, Gm52948, ENSMUSG00000081762, ENSMUSG00000085471, Mybpc3, Gm13771,
D930015M05Rik, ENSMUSG00000085261, Gm10804, Slc1a2, ENSMUSG00000083495, Lmo2, Platr14, Tcp11l1, 4930527A07Rik, Gm13901, Fibin, Nop10, Meis2, D330050G23Rik, Gm25189, ENSMUSG00000093368, Ivd, Gm14137, Dll4, Gm14207, Snord3b-ps2, Gatm, ENSMUSG00000087017, Ctxn2, ENSMUSG00000086416,
Fbn1, Atp8b4, Hdc, Kcnip3, ENSMUSG00000092719, Tgm3, Oxt, Siglec1, ENSMUSG00000087405, ENSMUSG00000082044, Lrrn4, ENSMUSG00000081243, ENSMUSG00000085640, Btbd3, Slc24a3, Gm11763, ENSMUSG00000093306, Pofut1, Bpifb1, ENSMUSG00000080880, Ndrg3, Mtcl2, ENSMUSG00000084113, Gm11451, Mir7003,
Wfdc15a, Rbpjl, ENSMUSG00000088226, Tnnc2, Zfp334, ENSMUSG00000093063, ENSMUSG00000083436, Ripor3, Gm14236, ENSMUSG00000092849, Gm52960, Nfatc2, AY702102, Gm16796, 1700010B08Rik, Gm14385, Ptk6, Fabp4, Gm37979, Gm37523, ENSMUSG00000065361, ENSMUSG00000102505, Zmat3, ENSMUSG00000083388, Fat4,
Gm37854, Gm29230, Setd7, ENSMUSG00000104166, Gm37261, Gm37229, Gm42899, Gm8109, Gm5641, Sertm1, Tm4sf1, ENSMUSG00000088570, Gm25572, P2ry12, Igsf10, Sucnr1, Kcnab1, Shox2, Sfrp2, Tmem154, Gm42812, ENSMUSG00000097280, Rhbg, ENSMUSG00000086389, ENSMUSG00000097004,
Pmvk, ENSMUSG00000105082, Gm42674, Crct1, ENSMUSG00000104229, Gm43774, Gm43773, H3c13, Fcgr1, Itga10, 4930442L01Rik, ENSMUSG00000105245, Gm42819, Tent5c, Trim45, Ttf2, Mab21l3, Bcas2, Hipk1, Gm15471, Gm43065, Phtf1, Phtf1os, Gm43260, ENSMUSG00000084653,
Inka2, I830077J02Rik, Ovgp1, Cd53, Slc16a4, Gstm2, Gm43438, Cfap276, Wdr47, Aknad1, Vav3, Plppr4, ENSMUSG00000093054, Ptbp2, Gm43607, Fam241a, Pitx2, Gm43522, Gm43351, Lef1, Gbp2, Gm24728, Clca4b, Clca2, ENSMUSG00000105619,
Mcoln2, Gm43334, 4930503B20Rik, Gm43618, Nexn, Lrriq3, Fpgt, ENSMUSG00000086233, ENSMUSG00000083220, ENSMUSG00000081884, Gem, Triqk, Gm11856, Tmem215, Fancg, Cimip2b, Sit1, Ca9, Gm22055, Gm12411, Tmeff1, Cavin4, Gm12436, ENSMUSG00000081504, ENSMUSG00000085020,
Epb41l4b, Gm12530, ENSMUSG00000073846, Gm12593, ENSMUSG00000073843, Mup-ps6, Mup11, Mup-ps12, ENSMUSG00000085223, Tnfsf8, Gm11751, Mpdz, Frem1, Gm11414, ENSMUSG00000086413, Gm13273, ENSMUSG00000073809, Gm13286, ENSMUSG00000086074, Gm49891, Gm12607, ENSMUSG00000107513, Gm12640, Gm12708, Cachd1,
Gm12795, ENSMUSG00000086172, Gm23354, 8030443G20Rik, Zswim5, ENSMUSG00000094405, Tmem125, Svbp, Gm8439, Kcnq4, 2610028E06Rik, Nhsl3, Sync, Tmem234, Eif3i, Txlna, Tmem39b, Gm23845, A930031H19Rik, Gm12992, Snora73b, Gm12981, ENSMUSG00000081647, Ahdc1, ENSMUSG00000083001,
Mir6403, Gm37583, ENSMUSG00000085823, ENSMUSG00000078519, ENSMUSG00000087943, ENSMUSG00000083404, Aldh4a1, Ctrc, Kazn, Smarca5-ps, Fbxo2, Pgd, Ube4b, ENSMUSG00000086949, Tnfrsf9, Vamp3, Espn, Gpr153, ENSMUSG00000090057, Smim1, Cfap74, Tmem52, ENSMUSG00000093279, Gm43478, Gm43519,
ENSMUSG00000085352, Cacna2d1, Sema3c, Gnat3, Lrrc17, Armc10, Fbxl13, ENSMUSG00000098903, Srpk2, ENSMUSG00000088359, ENSMUSG00000105987, Pus7, Gm18038, Kcnh2, ENSMUSG00000067719, Gm19088, ENSMUSG00000088842, Rnf32, Il6, ENSMUSG00000085099, Mapre3, Tcf23, Gm9924, Krtcap3, Msantd1,
Ppp2r2cos, Jakmip1, ENSMUSG00000107193, Fbxl5, Gm42555, ENSMUSG00000106808, Gm42639, Gnpda2, 1700071G01Rik, Gm42732, Gm42800, Ugt2b37, Gm33370, Gm33100, 2310034O05Rik, 1700016H13Rik, Klhl8, Mir5619, Zfp951, Gm26519, ENSMUSG00000106438, Lrrc8c, Gfi1, Gm9850, Gm15446,
Zfp932, ENSMUSG00000097863, ENSMUSG00000104538, Coro1c, Gm57857, Gm13828, Msi1, Cit, Gm14508, B230112J18Rik, Oas1c, Oas1b, Gm42656, Gm42917, Gm42748, Hvcn1, ENSMUSG00000104830, Gm43813, Hcar2, Arl6ip4, Caln1, Eln, ENSMUSG00000107318, Ccl24, Slc12a9,
Gm15498, Gm43493, Zfp68, Gm42815, Prkar1b, Gper1, Mad1l1, ENSMUSG00000097559, Grid2ip, Gm43398, Gm42502, Flt1, Slc7a1, Gm24105, ENSMUSG00000105790, Alox5ap, Medag, ENSMUSG00000106674, Kl, Tfpi2, Col1a2, Gm43921, A430035B10Rik, Nxph1, Thsd7a,
Gm29591, ENSMUSG00000098767, Gm42852, ENSMUSG00000043340, Mir129-1, Gm26021, Gm17172, Strip2, ENSMUSG00000095989, Rncr4, Gm14532, Gm13857, Gm14547, Slc23a4, Trbv3, Trbv12-3, Ephb6, Fam131b, Gm5111, Gm45021, Gimap6, ENSMUSG00000107943, Fam221a, ENSMUSG00000098536, Hoxa2,
Gm15050, Hoxa4, Hoxa3, Gm28308, ENSMUSG00000086946, Gm43892, Il12rb2, Gm42889, Smyd1, Ggcx, Gm38114, Tmsb10, 2310069B03Rik, Actg2, ENSMUSG00000107926, ENSMUSG00000081669, Add2, Gm44089, Gata2, Gm44203, Vmn1r40, BC048671, Gm43997, Gm44045, ENSMUSG00000097834,
Mir7661, Gm16433, Gm17482, H1f8, Depp1, ENSMUSG00000108038, Zfp239, Ninj2, Usp18, Gm43945, A2m, Aicda, Gm10420, C3ar1, Clec4b1, C1rb, P3h3, Mir8113, Gm24175, Gm44259, Scnn1a, ENSMUSG00000076327, Tulp3, Gm26770, Rhno1,
Klrb1a, Gm44420, BC035044, Clec12a, Gm17089, Gm34391, Rerg, Gm44013, Pde3a, ENSMUSG00000100707, Ldhb, ENSMUSG00000067344, Rassf8, Itpr2, Bmal2, ENSMUSG00000107964, Ppfibp1, Klhl42, Ipo8, 2610017A05Rik, Dennd5b, Gm9567, Dnaaf3, Gm44983, Sbk2,
Or10am5, Gm7203, Rnf225, Zfp541, Ptgir, Rtn2, Gm16174, Rpl7a-ps8, Pafah1b3, Axl, Cyp2a4, Gm42375, Api5-ps, Zfp974, Zfp850, Nccrp1, Dpf1, Zfp30, Nfkbid, Fxyd5, Gm12783, Gm12778, Pdcd2l, Tshz3, Gm44806,
Gm44818, Klk13, 2310002F09Rik, Klk1, Shank1, ENSMUSG00000109111, Prr12, Gm45619, Rasip1, Fut2b, Emp3, Kcnc1, Saa3, Nav2, Htatip2, Gabrb3, Peg12, Nsmce3, ENSMUSG00000109329, Gm44888, Gm44889, Gm38584, Gm44948, B130024G19Rik, Gm44808,
Gm44645, Mesp1, Gm45206, Vps33b, Hddc3, ENSMUSG00000109401, Gm18806, Gm44991, ENSMUSG00000085080, Nox4, Prss23, Me3, ENSMUSG00000092071, ENSMUSG00000109037, Gm45039, Gm15416, Thrsp, Wnt11, Gm18943, ENSMUSG00000097974, Or2at4, P2ry6, ENSMUSG00000073985, Art1, Or51r1,
Or52i2, Trim12c, ENSMUSG00000052749, Adm, ENSMUSG00000109749, Galnt18, ENSMUSG00000106046, Xylt1, Gm26147, ENSMUSG00000109445, Sdr42e2, Gm14389, Arhgap17, Mir7059, Kif22, Phkg2, Gm28198, Prss8, Itgax, Itgad, ENSMUSG00000109225, Btbd16, ENSMUSG00000050189, Nps, Ifitm5,
Polr2l, Muc2, Tnni2, Osbpl5, ENSMUSG00000073778, LTO1, Bc1, Camsap3, Cers4, Gm44516, BB014433, Plat, 5430421F17Rik, Gm39147, Adrb3, Gm45349, ENSMUSG00000110367, Gm38414, Frg1, Gm45479, Hdnr, 1700001D01Rik, Tma16, Zfp781a, Gm10033,
Tmem161a, Gm3336, ENSMUSG00000084610, Gm18924, Ednra, 1700092C02Rik, Ptger1, Adgre5, ENSMUSG00000074215, Podnl1, Zfp791, ENSMUSG00000098434, Gm27168, Gm27016, Gm45428, Irx6, Lpcat2, Gm30606, Mt3, Arl2bp, Spmip8, Csnk2a2, Gm39234, Gm29682, Lrrc36,
Dpep2nb, Slc7a6, ENSMUSG00000110613, Pdpr, Gm15655, Slc38a8, ENSMUSG00000110453, Crispld2, Gm15898, Foxf1, Foxc2, ENSMUSG00000110631, Zfp469, ENSMUSG00000093124, ENSMUSG00000065915, ENSMUSG00000088632, Acta1, Fam89a, Trim67, Disc1, Gm16237, Tarbp1, Gm26397, Jrkl, Gm50491,
Icam5, S1pr5, Gm48303, Dock6, Pigyl, Zfp599, Gm39307, Bmper, Gm47677, ENSMUSG00000111468, ENSMUSG00000110774, Gm47963, Or8g2, Or10g7, Clmp, ENSMUSG00000111511, ENSMUSG00000111726, ENSMUSG00000111283, Gm47255, ENSMUSG00000110972, C2cd2l, Gm26306, Gm47186, Gm47230, Gm47231,
Scn4b, Il10ra, Cadm1, Cldn25, Tmprss5, Ncam1, Cryab, Hspb2, Arhgap20, Gm6980, Exph5, Ireb2, Tspan3, Gm26868, Scamp5, Ubl7, Gm5122, B930092H01Rik, Gm47350, Kbtbd13, Pif1, Ccnb2, Myzap, Rfx7, Gm44503,
Dnaaf4, Gm27211, Wdr72, ENSMUSG00000110919, Gsta5, Cd109, Col12a1, Senp6, ENSMUSG00000099016, Htr1b, 4930524O08Rik, ENSMUSG00000102406, Plscr1l1, Gm16262, ENSMUSG00000065346, ENSMUSG00000100522, Prr23a3, Dzip1l, Gm36957, Srprb, 5830418P13Rik, Gm47328, ENSMUSG00000085168, Col6a5, Cacna2d2,
Hyal1, 4930447F24Rik, Lamb2, Dalrd3, Gm24259, Nckipsd, Gm37714, ENSMUSG00000103785, Prss43, Prss50, Mir128-2, Fbxl2, Crtap, Trim71, D730003K21Rik, Gm18489, Rbms3, Gm17396, Dlec1, Gm47320, Exog, 4930516B21Rik, Scn5a, Gm47043, Gm49427,
Gm24044, Ulk4, ENSMUSG00000110863, Gm47121, Exosc7, Clcn5, Kcnd1, Gm5383, Araf, Zfp182, Dock11, Slc25a43, Ocrl, Apln, Zfp280c, Phf6, Ids, Eola1, Tmem185a, Mir7091, Mtcp1, Brcc3, Cmc4, Rab39b, Gm14748,
Gm14769, Gm14807, Mir223hg, Eda2r, Eda, Pdzd11, Kif4, Gdpd2, ENSMUSG00000098968, Chic1, Ftx, Hdx, Ube2dnl1, Tspan6, Srpx2, Armcx1, Armcx6, Armcx3, Mir6383, Pwwp3b, Col4a5, ENSMUSG00000081568, Tmem164, Dcx, Fgd1,
Tsr2, Gm15161, Nbdy, ENSMUSG00000109128, Rps6ka3, Map3k15, S100g, Gm15214, Bmx, Tmsb4x, Prps2, Kdm5d, ENSMUSG00000097628, Gm38376, Stau2, Jph1, Gdap1, Pi15, Mir206, Lincmd1, Efhc1, Rims1, Gm28437, Gm37905, Bend6,
Gm38157, Mir6896, ENSMUSG00000102202, Gm38033, Mgat4a, Gm37347, Il1rl1, Fhl2, ENSMUSG00000095757, Gm8357, 9330175M20Rik, Gm37535, Gm37242, Rftn2, ENSMUSG00000097649, Boll, ENSMUSG00000089822, Gm973, Gm28411, ENSMUSG00000089276, ENSMUSG00000103215, Gm24942, Gm20342, Platr12, Gm13754,
ENSMUSG00000086836, ENSMUSG00000093228, ENSMUSG00000100437, Crygc, ENSMUSG00000073656, Kansl1l, Myl1, ENSMUSG00000101387, Gm37733, Plcd4, Ihh, ENSMUSG00000099204, Ptprn, Gmppa, Inha, ENSMUSG00000100553, Epha4, Gm28386, Dock10, Gm29519, Mir6353, Gm37738, 9930111H07Rik, ENSMUSG00000087538, Snora75,
Efhd1os, Dgkd, ENSMUSG00000099848, ENSMUSG00000101662, Ackr3, Ramp1, ENSMUSG00000100253, Or6b2b, Gm38235, Serpinb12, Gm28189, Gm28467, Mir6346, ENSMUSG00000101179, Gm37745, Sctr, Gm37772, Cxcr4, Avpr1b, Gm38067, Mir135b, Lemd1, ENSMUSG00000101102, Sox13, Chit1,
ENSMUSG00000102474, Gm24086, Ptprc, ENSMUSG00000102822, 2310009B15Rik, ENSMUSG00000099808, Gm18553, Ptgs2os2, Hmcn1, ENSMUSG00000097426, Niban1, Gm28610, 1700025G04Rik, ENSMUSG00000079138, Gm28512, Rgsl1, Soat1, Gm38126, 4930558K02Rik, Selp, Ccdc181, Gm37860, ENSMUSG00000102363, Gm37856, Styxl2,
Gpa33, ENSMUSG00000103400, ENSMUSG00000088246, Gm37030, Klhdc9, Gm37450, Ly9, Cd84, Slamf6, Gm7871, Ifi203, Ifi205, Gm15423, Zbtb18, Mir6904, Lefty1, Gm36961, Enah, Capn8, ENSMUSG00000094807, Gm37223, Rpl21-ps1, Mark1, 5033404E19Rik, Gm38268,
Gm37272, Gm26169, Gm37896, Gm37929, Kcnk2, Gm28172, Gm23153, ENSMUSG00000106474, 4930503O07Rik, Gm37783, Gm21321, Nup43, Gm24726, Samd5, Gm23892, Gm9535, C330004P14Rik, Ect2l, Gm48563, 4930455C13Rik, ENSMUSG00000044268, Gm10825, Moxd1, ENSMUSG00000111970, Gm9767,
Tmem200a, Rspo3, Col10a1, Frk, ENSMUSG00000111055, Gm8948, Gm47473, BC048559, 9030612E09Rik, Popdc3, Gm15934, Lin28b, ENSMUSG00000110843, ENSMUSG00000112766, Rps19-ps10, ENSMUSG00000112327, LOC100504180, Edar, Sh3rf3, Adamts14, Gm28447, Tspan15, Srgn, Gm7530, Egr2,
ENSMUSG00000112619, Zfp365, Rtkn2, Ccdc6, ENSMUSG00000037747, Gm48036, Gm20609, Gm5134, Gm47976, ENSMUSG00000112623, ENSMUSG00000055704, ENSMUSG00000112224, Slc1a6, Mir6910, Gm17134, Prtn3, Cnn2, ENSMUSG00000104429, ENSMUSG00000085779, Smim24, Gm10778, 1500009L16Rik, ENSMUSG00000111478, Gm38575, Timp3,
Gm48307, Plxnc1, Gm47708, Gm8633, Kitl, Rlig1, Gm19233, Ptprq, Glipr1l3, Kcnc2, ENSMUSG00000093404, D630029K05Rik, ENSMUSG00000112242, Gm32235, Gm47009, 9230105E05Rik, Gm47582, Gm47862, Avil, Inhbe, Stac3, Shmt2, Snord59a, Il23a, Gm23241,
Pmel, Gdf11, ENSMUSG00000040540, Gm12592, ENSMUSG00000088519, Pla2g3, Gm11951, Gm11959, Gm11962, Pgam2, Gm22123, Myo1g, Ikzf1, ENSMUSG00000085652, Gm12022, ENSMUSG00000081658, Efemp1, Gm12092, Cimip6, Psme4, Gpr75, Nsg2, Snrnp25, Dock2, Fbll1,
ENSMUSG00000080749, Gm37312, ENSMUSG00000086686, Thg1l, Sft2d1rt, Havcr2, Havcr1, Sgcd, Trim41, Gm12185, Mir804, ENSMUSG00000085564, Gm12200, Gm39822, Gm11188, Septin8, Slc36a1os, Glra1, Mrpl22, Igtp, Or5af2, Gm12258, ENSMUSG00000093572, Med9, Med9os,
Adora2b, Myh13, Ccdc42os, Rangrf, Aurkb, Gucy2e, Fgf11, Spem3, Dlg4, Alox12, Alox12e, Cxcl16, Zmynd15, 4930544D05Rik, Mir6925, Gm12320, Scimp, Smtnl2, Gm12712, Camkk1, 4732414G09Rik, 1700016P03Rik, Mir3971, Trp53i13, ENSMUSG00000081924,
D11Bhm181e, Gm11199, ENSMUSG00000086474, Utp6, Rhbdl3, Gm48467, E230016K23Rik, ENSMUSG00000084666, Tbx4, Gm26439, Gm11478, Ppm1e, Rnf43, Gm15892, ENSMUSG00000108634, Gm22534, ENSMUSG00000085798, Cacna1g, Chad, Nxph3, Gm37179, Hoxb3os, Copz2, Prr15l, Gm11594,
Gm11629, Ppp1r1b, Med24, Gm11939, Krtap4-25, Krt19, Gm12348, Mir6928, Vps25, Mpp3, ENSMUSG00000086283, ENSMUSG00000086162, C1ql1, Mrc2, ENSMUSG00000083356, Gm11715, Gm11656, Rgs9, Gm11684, Abca8a, Sstr2, Gm11736, Kif19a, Trim80, Snord1c,
St6galnac1, Gm11745, ENSMUSG00000085501, Mir6935, Myadml2, Myadml2os, Gm48511, ENSMUSG00000077830, Mfsd2b, 2810032G03Rik, Gm46323, Gm48774, ENSMUSG00000113930, Greb1, Cimip5, Gm49370, Gm40847, ENSMUSG00000113570, 1700030C10Rik, 9030624G23Rik, Sox11, Pxdn, Gm48100, Slc26a4, Prkar2b,
Tspan13, Scin, Gm15902, Akap6, 1700104L18Rik, Insm2, Lrr1, Gm48847, ENSMUSG00000114005, Gm46355, ENSMUSG00000113707, ENSMUSG00000084463, Gm47555, Gm38170, Rab15, Gm35189, Plek2, Rad51b, ENSMUSG00000113776, Gm47447, D030025P21Rik, Gm47820, Gm47817, ENSMUSG00000091942, Gm47742,
Flrt2, Gm47109, 3300002A11Rik, ENSMUSG00000112999, Gm48381, Gm48585, Tc2n, Chga, Gm47042, Unc79, Ifi27l2b, Serpina3g, Gm24334, ENSMUSG00000088789, Hhipl1, Gm27528, Mir3071, Mir136, Mir544, Mirg, ENSMUSG00000113512, ENSMUSG00000113361, Kif26a, Mir6940, Gm47474,
Jag2, Nudt14, ENSMUSG00000102301, Ighv1-58, ENSMUSG00000106420, Gm48838, ENSMUSG00000114091, Gm47813, Gm47905, Akr1c18, Gm48010, Akr1c20, ENSMUSG00000113241, Gm9742, Gm48890, Chrm3, ENSMUSG00000065158, Gm18263, Nid1, Gpr141, H2ac13, H2bc13, ENSMUSG00000105014, H3c10, ENSMUSG00000105238,
ENSMUSG00000105839, Gm11333, H2bc7, H2ac7, ENSMUSG00000105924, H3c4, Gm23340, Gm11344, Ripor2, ENSMUSG00000113216, ENSMUSG00000085620, Foxf2, 1700018A04Rik, ENSMUSG00000098266, Serpinb1-ps1, 1110046J04Rik, Gm17083, Gm47065, Gm6129, Gm47152, Gm47151, Eci3, Gm40910, Gm47675, Gm40915,
Gm49351, Gm48192, Gm20751, Gm34084, ENSMUSG00000113492, Gm34276, A330048O09Rik, ENSMUSG00000094886, ENSMUSG00000113888, Diras2, Syk, ENSMUSG00000113737, Gm48550, Hrh2, ENSMUSG00000080454, Prelid1, Gm47071, Tifab, Neurog1, Cxcl14, Klhl3, 1700066J03Rik, Gm47918, ENSMUSG00000114234, ENSMUSG00000114663,
Hsd17b3, Zfp640, Zfp429, ENSMUSG00000114038, D730050B12Rik, ENSMUSG00000086743, 3110006O06Rik, ENSMUSG00000114522, Mef2c, Rasa1, ENSMUSG00000084452, ENSMUSG00000093106, Gm48730, ENSMUSG00000113631, ENSMUSG00000113379, Gm29501, Gm48049, Gm35215, 2310020H05Rik, Gm807, Map1b, Cenph, Gm47533, Gm41043, Gm47007,
ENSMUSG00000064455, Gm16416, Rgs7bp, Gm48684, Gm48534, Mcidas, Cspg4b, Gm47558, 4930544M13Rik, 4930467J12Rik, Itga2, Emb, Gm2897, Gm3264, ENSMUSG00000094634, Gm3667, Dnase1l3, ENSMUSG00000114532, Gm20241, Gm41096, Gm48600, ENSMUSG00000084722, D14Ertd670e, Gm48283, Gng2,
Dusp13b, C130012C08Rik, Gm47921, Gm25697, Tnnc1, 1700024G13Rik, Fam170b, Vstm4, Wdfy4, Gm49029, Anxa8, Gm49129, Gm18813, Mmrn2, Cdhr1, Gpr15lg, Gm2791, Gm49087, Gm49364, Gm17173, Gm49124, Gm49125, Gm15516, Gm49192, Gm37257,
Gm48911, Otx2, Gm37194, Gm49038, Or4e2, Gm30214, Trav12-2, Trav5-2, Trdd1, Trdd2, Gm43434, Traj30, Traj11, Or6e1, 4931414P19Rik, Slc22a17, Mhrt, Jph4, Gm49117, Cma2, Mcpt9, Mcpt8, Gzmc, Gzmb, Gm8971,
Il17d, Phf11d, Shisa2, ENSMUSG00000099039, Xkr6, Gm38409, ENSMUSG00000106195, Gm4240, Dok2, Gm41206, Gm4606, 4930431P22Rik, ENSMUSG00000092774, ENSMUSG00000115637, Zfp957, Rgcc, ENSMUSG00000093684, Mir759, ENSMUSG00000054391, Mir6390, ENSMUSG00000092664, Trim52, Sox21, Cldn10, Uggt2,
Gm16835, ENSMUSG00000085133, Zic5, Gm9399, ENSMUSG00000115652, Nalcn, Gm10250, Ptger4, Gm2150, Gm16311, Gm38282, Gdnf, Slc1a3, Mir1898, Cdh10, ENSMUSG00000084873, Gm19883, Gm49233, Ctnnd2, Tspyl5, 9430069I07Rik, Kcns2, Rgs22, Gm34150, Gm49246,
ENSMUSG00000115127, Gm16137, Gm33251, ENSMUSG00000097805, ENSMUSG00000115407, Mal2, Ccn3, Gm49257, Gm49211, Gm23475, ENSMUSG00000101167, Gm27153, Tg, Ccn4, ENSMUSG00000115693, Adgrb1, ENSMUSG00000093340, Gm5960, BC024139, Gm17271, Gm6506, Gm18911, Kctd17, Rac2, ENSMUSG00000084864,
Mir6956, Kcnj4, Kdelr3, Gm23220, Enthd1, Grap2, Gm49512, Zc3h7b, ENSMUSG00000069439, Pheta2, Cyp2d32-ps, ENSMUSG00000115925, Parvg, Gm20556, Pkdrej, Mapk8ip2, ENSMUSG00000067869, Nell2, ENSMUSG00000043329, Vdr, Or8s8, Arf3, Asic1, Gm20564, Tmt1a2,
Methig1, Mir1941, Krt75, Hoxc13, Gm10830, ENSMUSG00000101356, Gtsf1, Ppp1r1a, Nlrc3, Gm15885, Smim22, Gm42477, Gm25805, ENSMUSG00000087982, Rpl39l, Gm1600, Tnp2, ENSMUSG00000116274, Gm9961, Gm49432, ENSMUSG00000089207, ENSMUSG00000116324, ENSMUSG00000116936, Ess2, Gsc2

Transcription factor: Rxra (retinoid X receptor alpha)
